Organism: Homo sapiens
Source: GenCC gene-disease validity submissions

Genes (1):
- CAP2 (cyclase associated actin cytoskeleton regulatory protein 2): moderate (autosomal recessive, Ambry Genetics)

Disease: cardiomyopathy, dilated, 2I
Identifier: MONDO:0957545
